# thymus cortex hyperplasia

Organism: Mus musculus
Source: Mouse Genome Informatics, Mammalian Phenotype annotations of single-gene genotypes

increase in the number of normal cells in normal arrangement in the thymus cortex, typically resulting in increased size

Genes whose perturbation gives this phenotype (1):
- Ryr2 (ryanodine receptor 2, cardiac): Ryr2<tm1.1Hnis>/Ryr2<tm1.1Hnis> PMID:25087098

Identifier: MP:0009559
Synonyms: hyperplasia of thymic cortex; hyperplastic thymus cortex; increased cellularity of thymic cortex; increased thymic cortex cellularity; thymic cortex hyperplasia
Parent terms: is a enlarged thymus cortex
